Gene list: Abnormality Of Pulmonary Valve
Species: Homo sapiens
Database: Harmonizome dataset DisGeNET Gene-Disease Associations
Link: https://www.disgenet.org/browser/0/1/0/C3164374
Set type: disease
Association: gene-disease associations curated from genetic association studies
Measurement: genetic association by data aggregation from genome-wide association and other genetic association studies

Genes (40):
- ARHGAP31 (Rho GTPase activating protein 31)
- LZTR1 (leucine zipper like post translational regulator 1)
- KRAS (KRas proto-oncogene, GTPase)
- ROR2 (ROR family WNT receptor 2)
- RREB1 (ras responsive element binding protein 1)
- SEC24C (SEC24 homolog C, COPII component)
- PTPN11 (protein tyrosine phosphatase non-receptor type 11)
- TMEM70 (transmembrane protein 70)
- ARVCF (ARVCF delta catenin family member)
- DOCK6 (dedicator of cytokinesis 6)
- EOGT (EGF domain specific O-linked N-acetylglucosamine transferase)
- RAF1 (Raf-1 proto-oncogene, serine/threonine kinase)
- TNFSF11 (TNF superfamily member 11)
- RNF135 (ring finger protein 135)
- RRAS (RAS related)
- DACT1 (dishevelled binding antagonist of beta catenin 1)
- RBPJ (recombination signal binding protein for immunoglobulin kappa J region)
- HIRA (histone cell cycle regulator)
- A2ML1 (alpha-2-macroglobulin like 1)
- SOS2 (SOS Ras/Rho guanine nucleotide exchange factor 2)
- CLCN7 (Cl-/H+ antiporter 7)
- GP1BB (glycoprotein Ib platelet subunit beta)
- UFD1 (ubiquitin recognition factor in ER associated degradation 1)
- MRAS (muscle RAS oncogene homolog)
- NRAS (NRAS proto-oncogene, GTPase)
- JMJD1C (jumonji domain containing 1C)
- BRAF (B-Raf proto-oncogene, serine/threonine kinase)
- RIT1 (Ras like without CAAX 1)
- DLL4 (delta like canonical Notch ligand 4)
- TCIRG1 (T cell immune regulator 1, ATPase H+ transporting V0 subunit a3)
- TBX1 (T-box transcription factor 1)
- COMT (catechol-O-methyltransferase)
- KIF7 (kinesin family member 7)
- NOTCH1 (notch receptor 1)
- SALL1 (spalt like transcription factor 1)
- NXN (nucleoredoxin)
- RASA2 (RAS p21 protein activator 2)
- KAT6B (lysine acetyltransferase 6B)
- SOS1 (SOS Ras/Rac guanine nucleotide exchange factor 1)
- SNX10 (sorting nexin 10)
